Organism: Homo sapiens
Source: Enrichr library Reactome 2022
Set type: genes taking part in a curated pathway
Resource: https://reactome.org/download-data

Genes (18):
BTK, CD36, FGA, FGB, FGG, HMGB1, IRAK4, LY96, MYD88, NDUFA2, S100A1, S100A8, S100A9, TIRAP, TLR1, TLR2, TLR4, TLR6

Gene list: IRAK4 Deficiency (TLR2/4) R-HSA-5603041
